PMC2657106__F1
Homo sapiens, Harmonizome dataset PFOCR Pathway Figure Associations 2024

Activation of the G2/M checkpoint after DNA damage (Pathway Figure Optical Character Recognition, )

Study: PMC2657106
Link: https://pfocr.wikipathways.org/figures/PMC2657106__F1.html
Set type: pathway
Association: protein-pathway associations extracted from figures in published literature
Measurement: association by literature curation

Genes (7):
APC, ATM, ATR, CDK1, MYT1, PLK1, WEE1
